# frontotemporal dementia

Organism: Homo sapiens
Source: Harmonizome dataset GWASdb SNP-Disease Associations
Set type: disease
Association: gene-disease associations by manual GWAS curation
Measurement: genetic association by data aggregation from genome-wide association and other genetic association studies

A basal ganglia disease characterized by progressive neuronal loss predominantly involving the frontal and/or temporal lobes of the brain resulting in a gradual and progressive decline in behavior or language. (Human Disease Ontology, DOID_9255)

Genes (67):
- PSMA4 (proteasome 20S subunit alpha 4)
- PLA2G3 (phospholipase A2 group III)
- PIGQ (phosphatidylinositol glycan anchor biosynthesis class Q)
- NVL (nuclear VCP like)
- ZC3H3 (zinc finger CCCH-type containing 3)
- DNAJC6 (DnaJ heat shock protein family (Hsp40) member C6)
- LRPAP1 (LDL receptor related protein associated protein 1)
- BTN2A1 (butyrophilin subfamily 2 member A1)
- PSMB4 (proteasome 20S subunit beta 4)
- JPH3 (junctophilin 3)
- CUL9 (cullin 9)
- VOPP1 (VOPP1 WW domain binding protein)
- CCT2 (chaperonin containing TCP1 subunit 2)
- NCOR2 (nuclear receptor corepressor 2)
- TRDMT1 (tRNA aspartic acid methyltransferase 1)
- OSGIN1 (oxidative stress induced growth inhibitor 1)
- LARGE2 (LARGE xylosyl- and glucuronyltransferase 2)
- TCF25 (TCF25 ribosome quality control complex subunit)
- CST2 (cystatin SA)
- CXCL12 (C-X-C motif chemokine ligand 12)
- LTBP2 (latent transforming growth factor beta binding protein 2)
- CPLX2 (complexin 2)
- IVD (isovaleryl-CoA dehydrogenase)
- UHRF1 (ubiquitin like with PHD and ring finger domains 1)
- COL4A2 (collagen type IV alpha 2 chain)
- LZTR1 (leucine zipper like post translational regulator 1)
- TAF4 (TATA-box binding protein associated factor 4)
- TSPAN9 (tetraspanin 9)
- DIDO1 (death inducer-obliterator 1)
- SPTBN4 (spectrin beta, non-erythrocytic 4)
- TRAPPC9 (trafficking protein particle complex subunit 9)
- ALDH1L1 (aldehyde dehydrogenase 1 family member L1)
- SBF1 (SET binding factor 1)
- ERGIC1 (endoplasmic reticulum-golgi intermediate compartment 1)
- SORCS2 (sortilin related VPS10 domain containing receptor 2)
- ITPK1 (inositol-tetrakisphosphate 1-kinase)
- NUP210 (nucleoporin 210)
- FUT7 (fucosyltransferase 7)
- ACSS1 (acyl-CoA synthetase short chain family member 1)
- ARVCF (ARVCF delta catenin family member)
- TFF1 (trefoil factor 1)
- EMC8 (ER membrane protein complex subunit 8)
- MARCHF10 (membrane associated ring-CH-type finger 10)
- IRF5 (interferon regulatory factor 5)
- CLEC16A (C-type lectin domain containing 16A)
- MCCC2 (methylcrotonyl-CoA carboxylase subunit 2)
- ILF3 (interleukin enhancer binding factor 3)
- COL13A1 (collagen type XIII alpha 1 chain)
- PTPRN2 (protein tyrosine phosphatase receptor type N2)
- EIF2AK1 (eukaryotic translation initiation factor 2 alpha kinase 1)
- SPTBN5 (spectrin beta, non-erythrocytic 5)
- PML (PML nuclear body scaffold)
- ABCC1 (ATP binding cassette subfamily C member 1 (ABCC1 blood group))
- LAMA3 (laminin subunit alpha 3)
- WNK2 (WNK lysine deficient protein kinase 2)
- SLC7A8 (solute carrier family 7 member 8)
- MAPKAP1 (MAPK associated protein 1)
- SEMA3F (semaphorin 3F)
- BIN1 (bridging integrator 1)
- TP73 (tumor protein p73)
- PITRM1 (pitrilysin metallopeptidase 1)
- GPR160 (G protein-coupled receptor 160)
- NDST1 (N-deacetylase and N-sulfotransferase 1)
- RGS12 (regulator of G protein signaling 12)
- SEPTIN9 (septin 9)
- UGGT2 (UDP-glucose glycoprotein glucosyltransferase 2)
- ATL1 (atlastin GTPase 1)

Link: http://jjwanglab.org/gwasdb/gwasdb2/gwasdb2/go_trait/DOID:9255
